SERTINDOLE
Homo sapiens, DSigDB

Evidence: PubChem bioassay activity

Targets (12):
- HTR2C (5-hydroxytryptamine receptor 2C)
- NR3C1 (nuclear receptor subfamily 3 group C member 1): Potency 23.9145 uM; Potency 26.8325 uM
- NR2F2 (nuclear receptor subfamily 2 group F member 2)
- TDP1 (tyrosyl-DNA phosphodiesterase 1): Potency 2.1136 uM; Potency 2.6609 uM; Potency 2.9855 uM
- HTR2A (5-hydroxytryptamine receptor 2A)
- HTR1E (5-hydroxytryptamine receptor 1E)
- AR (androgen receptor): Potency 11.8832 uM; Potency 16.9301 uM; Potency 18.8336 uM; Potency 21.3138 uM
- HTR1F (5-hydroxytryptamine receptor 1F)
- HTR1B (5-hydroxytryptamine receptor 1B)
- ESR1 (estrogen receptor 1): ER Potency (uM) 21.1317 uM; ER Potency (uM) 29.8493 uM; Potency 29.8493 uM
- HTR1D (5-hydroxytryptamine receptor 1D)
- HTR1A (5-hydroxytryptamine receptor 1A)
